Relations of Homo sapiens NEK6 in curated interaction databases, through Pathway Commons

NEK6 interacts with AGR3 (HPRD) [PMID 12592373]; AHSA1 (IntAct) [PMID 17353931]; ANKRA2 (BioGRID) [PMID 20873783]; ANKS3 (IntAct/BioGRID) [PMID 32707033]; ANKS6 (IntAct/BioGRID) [PMID 32707033]; ARHGAP33 (BioGRID) [PMID 20873783]; ARHGEF40 (BioGRID) [PMID 36736316]; ARRB1 (IntAct/BioGRID) [PMID 21988832]; ATF4 (BioGRID) [PMID 20873783]; BEND7 (IntAct/BioGRID) [PMID 32296183]; BHLHE40 (IntAct/BioGRID) [PMID 32296183]; BSCL2 (BioGRID) [PMID 33961781]; CALR (IntAct) [PMID 32814053]; CBY2 (IntAct/BioGRID) [PMID 32296183]; CCAR2 (IntAct/BioGRID) [PMID 17353931]; CCDC120 (IntAct/BioGRID) [PMID 32296183]; CCDC136 (BioGRID) [PMID 32296183]; CCDC85B (IntAct/BioGRID/HPRD) [PMID 16189514]; CDC37 (IntAct/BioGRID) [PMID 17353931]; CDC42 (BioGRID) [PMID 20873783]; CDH1 (IntAct) [PMID 32814053]; CDH16 (BioGRID) [PMID 33961781]; CDK5R1 (IntAct) [PMID 32814053]; CDK7 (HPRD) [PMID 12023960]; CEP76 (IntAct/BioGRID) [PMID 32296183].
NEK6 interacts with CFP (IntAct/BioGRID) [PMID 32296183]; CIR1 (BioGRID) [PMID 20873783]; COG6 (IntAct/BioGRID) [PMID 32296183]; COPG2 (IntAct) [PMID 17353931]; CTBP2 (IntAct/BioGRID) [PMID 32296183]; CTRB1 (HPRD) [PMID 15012588]; DDIT4L (IntAct/BioGRID) [PMID 32296183]; DERA (BioGRID) [PMID 22939629]; DES (IntAct/BioGRID) [PMID 32296183]; DHRS2 (HPRD) [PMID 11516946]; DLST (IntAct) [PMID 32814053]; DNAAF5 (IntAct) [PMID 17353931]; DPH2 (IntAct/BioGRID) [PMID 32296183]; DYNLL1 (IntAct/BioGRID) [PMID 17353931, 32707033]; EFHC2 (IntAct/BioGRID) [PMID 32296183]; EML2 (IntAct/BioGRID) [PMID 17353931]; EML3 (IntAct/BioGRID) [PMID 17353931, 32707033]; EML4 (IntAct/BioGRID) [PMID 17353931, 31409757]; ERCC6L2 (BioGRID) [PMID 20873783]; FAM220A (IntAct/BioGRID) [PMID 32296183]; FANCI (IntAct/BioGRID) [PMID 17353931]; FHL5 (IntAct/BioGRID) [PMID 32296183]; FOXJ3 (IntAct/BioGRID) [PMID 32296183]; GCN1 (BioGRID) [PMID 17353931]; GFAP (IntAct/BioGRID) [PMID 32296183].
NEK6 interacts with GIGYF1 (IntAct/BioGRID) [PMID 32296183]; GLIS3 (IntAct/BioGRID) [PMID 32296183]; GOLGA6L2 (IntAct/BioGRID) [PMID 32296183]; GPR182 (BioGRID) [PMID 33961781]; GRIP1 (IntAct/BioGRID) [PMID 32296183]; GYPA (BioGRID) [PMID 33961781]; HACD3 (IntAct/BioGRID) [PMID 17353931]; HNRNPL (BioGRID) [PMID 28611215]; HOMEZ (BioGRID) [PMID 32296183]; HOOK2 (IntAct/BioGRID) [PMID 32296183]; HOXA1 (IntAct/BioGRID) [PMID 32296183]; HOXB6 (IntAct/BioGRID) [PMID 32296183]; HSCB (IntAct/BioGRID) [PMID 28380382]; HSD17B14 (IntAct/BioGRID) [PMID 25416956, 32296183]; IHO1 (IntAct/BioGRID) [PMID 25416956, 32296183]; IKZF1 (IntAct/BioGRID) [PMID 25416956]; IKZF3 (IntAct/BioGRID) [PMID 25416956, 29892012, 31515488, 32296183]; IL13RA2 (IntAct/BioGRID) [PMID 28514442, 33961781]; INCA1 (IntAct/BioGRID) [PMID 25416956, 29892012, 32296183]; IPO4 (IntAct/BioGRID) [PMID 17353931]; KATNBL1 (IntAct/BioGRID) [PMID 32296183]; KCTD5 (IntAct/BioGRID) [PMID 21988832]; KDELR1 (IntAct/BioGRID) [PMID 17353931]; KIAA1328 (IntAct/BioGRID) [PMID 32296183]; KRT31 (IntAct/BioGRID) [PMID 25416956, 32296183].
NEK6 interacts with KRT34 (IntAct/BioGRID) [PMID 32296183]; KRT40 (IntAct/BioGRID) [PMID 25416956, 32296183]; KRT75 (IntAct/BioGRID) [PMID 32296183]; KRT8 (IntAct/BioGRID) [PMID 32296183]; KRTAP10-8 (IntAct/BioGRID) [PMID 32296183]; KRTAP13-1 (BioGRID) [PMID 32296183]; KRTAP13-3 (IntAct/BioGRID) [PMID 32296183]; LAMP2 (IntAct/BioGRID) [PMID 28514442, 33961781]; LAMP3 (IntAct/BioGRID) [PMID 28514442, 33961781]; LNX1 (IntAct/BioGRID) [PMID 25416956]; LRPPRC (IntAct/BioGRID) [PMID 17353931]; LRRK2 (IntAct) [PMID 31046837]; LZTS1 (IntAct/BioGRID) [PMID 32296183]; LZTS2 (IntAct/BioGRID) [PMID 25416956, 32296183]; MBD3L1 (IntAct/BioGRID) [PMID 32296183]; MCM7 (IntAct/BioGRID) [PMID 17353931]; MEOX2 (BioGRID) [PMID 32296183]; METTL15 (IntAct/BioGRID) [PMID 32296183]; MTHFD1L (IntAct) [PMID 17353931]; MYO1A (IntAct) [PMID 17353931]; MYO1C (IntAct/BioGRID) [PMID 17353931]; MYOG (IntAct/BioGRID) [PMID 32296183]; MYOZ3 (IntAct/BioGRID) [PMID 32296183]; NCAPD2 (IntAct) [PMID 17353931]; NCAPG2 (IntAct) [PMID 17353931].
NEK6 interacts with NECAB2 (IntAct/BioGRID/HPRD) [PMID 16189514, 25416956, 29892012, 32296183]; NEFL (IntAct/BioGRID) [PMID 32296183]; NEK7 (IntAct/BioGRID) [PMID 17353931, 26186194, 28514442, 32707033, 32814053, 33961781]; NEK9 (IntAct/BioGRID/HPRD) [PMID 12101123, 12840024, 17353931, 20873783, 26186194, 28514442 and 2 more]; NFATC1 (BioGRID) [PMID 27637333]; NIF3L1 (IntAct/BioGRID) [PMID 32296183]; NSF (IntAct) [PMID 17353931]; NUDT16L1 (IntAct/BioGRID) [PMID 32296183]; NUP93 (IntAct/BioGRID) [PMID 17353931]; ONECUT1 (BIND) [PMID 14988562]; PAK6 (IntAct/BioGRID) [PMID 21988832]; PBX4 (IntAct/BioGRID) [PMID 32296183]; PCID2 (IntAct/BioGRID) [PMID 17353931]; PHF1 (BioGRID) [PMID 20873783]; PICK1 (IntAct/BioGRID) [PMID 32296183]; PIN1 (IntAct/HPRD) [PMID 16476580]; PKM (IntAct) [PMID 24606918]; PLEKHA7 (IntAct/BioGRID) [PMID 32296183]; PPP1R16A (IntAct/BioGRID) [PMID 32296183]; PRAM1 (BioGRID) [PMID 20873783]; PRDM16 (BioGRID) [PMID 32296183]; PRDM6 (IntAct/BioGRID) [PMID 32296183]; PRDX3 (BioGRID) [PMID 20873783]; PRICKLE4 (BioGRID) [PMID 32296183]; PSMD2 (IntAct/BioGRID) [PMID 17353931].
NEK6 interacts with PTN (BioGRID) [PMID 20873783]; PTPN21 (IntAct/BioGRID) [PMID 32296183]; PTPRD (IntAct/BioGRID) [PMID 22305495]; RAB8A (IntAct) [PMID 32227113]; RBAK (IntAct/BioGRID) [PMID 32296183]; RBBP6 (BioGRID) [PMID 20873783]; RBL1 (IntAct) [PMID 17353931]; REL (IntAct) [PMID 30886144]; RELB (BioGRID) [PMID 20873783]; RIMBP3 (IntAct) [PMID 32296183]; RIMBP3C (BioGRID) [PMID 32296183]; RPS6KA3 (IntAct) [PMID 32814053]; RPS7 (BioGRID) [PMID 20873783]; RUVBL2 (IntAct/BioGRID) [PMID 17353931]; SAXO1 (IntAct/BioGRID) [PMID 32296183]; SAXO5 (IntAct/BioGRID) [PMID 32296183]; SGK1 (HPRD) [PMID 10191262]; SH3RF2 (IntAct/BioGRID) [PMID 32296183]; SLC18A2 (BioGRID) [PMID 33961781]; SLC1A5 (IntAct/BioGRID) [PMID 17353931]; SLC22A2 (BioGRID) [PMID 33961781]; SLC3A2 (IntAct) [PMID 17353931]; SMAD4 (BIND/HPRD) [PMID 15761153]; SMC1A (IntAct) [PMID 17353931]; SMC2 (IntAct) [PMID 17353931].
NEK6 interacts with SMC3 (IntAct/BioGRID) [PMID 17353931]; SMUG1 (IntAct/BioGRID) [PMID 32296183]; SMURF2 (BIND/HPRD) [PMID 15761153]; SORBS3 (IntAct/BioGRID) [PMID 32296183]; SPRTN (BioGRID) [PMID 33567341]; SPRY3 (IntAct/BioGRID) [PMID 32296183]; SURF4 (IntAct) [PMID 17353931]; TASOR2 (IntAct/BioGRID) [PMID 25416956, 29892012, 32296183]; TCF12 (IntAct/BioGRID) [PMID 32296183]; TCF4 (IntAct/BioGRID) [PMID 25416956, 29892012, 32296183]; TEPSIN (IntAct/BioGRID) [PMID 32296183]; TFIP11 (IntAct/BioGRID) [PMID 32296183]; TGFBR1 (BIND/HPRD) [PMID 15761153]; TLE5 (IntAct/BioGRID) [PMID 25416956, 32296183]; TMEM9 (BioGRID) [PMID 33961781]; TNK2 (IntAct/BioGRID) [PMID 25416956]; TNPO3 (IntAct) [PMID 17353931]; TRAF2 (IntAct/BioGRID) [PMID 32296183]; TRIM23 (IntAct/BioGRID) [PMID 25416956, 29892012]; TRIM27 (IntAct/BioGRID) [PMID 25416956, 32296183]; TRIM54 (IntAct/BioGRID) [PMID 32296183]; TRIP4 (BioGRID) [PMID 20873783]; UBXN11 (IntAct/BioGRID) [PMID 32296183]; UCK2 (IntAct) [PMID 17353931]; USP9X (IntAct/BioGRID) [PMID 17353931].
NEK6 interacts with VIM (IntAct) [PMID 27107012]; WEE1 (IntAct) [PMID 17353931]; XIAP (IntAct/BioGRID) [PMID 25416956, 31515488]; XPO5 (IntAct/BioGRID) [PMID 17353931]; ZC2HC1C (IntAct/BioGRID) [PMID 32296183]; ZCCHC7 (IntAct/BioGRID) [PMID 32296183]; ZFP90 (IntAct/BioGRID) [PMID 32296183]; ZNF24 (IntAct/BioGRID) [PMID 32296183]; ZNF343 (IntAct/BioGRID) [PMID 32296183]; ZNF438 (IntAct/BioGRID) [PMID 32296183]; ZNF587 (IntAct/BioGRID) [PMID 32296183]; ZNF688 (IntAct/BioGRID) [PMID 32296183]; ZNF774 (IntAct/BioGRID) [PMID 32296183]; ZNF785 (BioGRID) [PMID 32296183]; ZRANB1 (IntAct/BioGRID) [PMID 32296183].